Organism: Homo sapiens
Source: miEAA, GO Annotations indirect mature

microRNAs (66):
hsa-let-7a-3p hsa-let-7b-3p hsa-let-7f-1-3p hsa-let-7f-2-3p hsa-miR-1-3p hsa-miR-106a-3p hsa-miR-1183 hsa-miR-1185-1-3p hsa-miR-1185-2-3p hsa-miR-1226-3p hsa-miR-124-3p hsa-miR-1276 hsa-miR-141-3p hsa-miR-16-5p hsa-miR-192-5p hsa-miR-193b-3p hsa-miR-200a-3p hsa-miR-206 hsa-miR-20b-3p hsa-miR-215-5p hsa-miR-224-3p hsa-miR-26b-5p hsa-miR-27b-5p hsa-miR-30a-5p hsa-miR-30b-5p
hsa-miR-30c-5p hsa-miR-30d-5p hsa-miR-30e-5p hsa-miR-3121-5p hsa-miR-3163 hsa-miR-33b-3p hsa-miR-3614-5p hsa-miR-3616-5p hsa-miR-3662 hsa-miR-371a-3p hsa-miR-371b-3p hsa-miR-410-3p hsa-miR-4282 hsa-miR-450b-5p hsa-miR-4694-3p hsa-miR-4698 hsa-miR-4714-3p hsa-miR-4789-5p hsa-miR-4795-5p hsa-miR-4802-3p hsa-miR-487a-5p hsa-miR-487b-5p hsa-miR-5011-5p hsa-miR-515-3p hsa-miR-5189-3p
hsa-miR-519e-3p hsa-miR-522-3p hsa-miR-548c-3p hsa-miR-556-5p hsa-miR-573 hsa-miR-582-3p hsa-miR-582-5p hsa-miR-591 hsa-miR-613 hsa-miR-6505-5p hsa-miR-6793-3p hsa-miR-92a-3p hsa-miR-942-3p hsa-miR-96-5p hsa-miR-98-3p hsa-miR-98-5p

microRNA set: protein geranylgeranylation (GO:0018344)
